Set: negative regulation of supramolecular fiber organization (GO:1902904)
Species: Drosophila melanogaster
Database: FlyEnrichr library GO Biological Process 2018
Set type: genes annotated to a Gene Ontology biological process

Genes (20):
- alpha-Spec (alpha Spectrin)
- Apc (APC-like)
- Apc2 (Adenomatous polyposis coli 2)
- beta-Spec (beta Spectrin)
- Cep135 (Centrosomal protein 135kDa)
- Cip4 (Cdc42-interacting protein 4)
- cpa (capping protein alpha)
- dar1 (dendritic arbor reduction 1)
- gish (gilgamesh)
- Kank (kank)
- mwh (multiple wing hairs)
- Patronin (patronin)
- RhoGAP92B (Rho GTPase activating protein at 92B)
- shot (short stop)
- spoon (spoonbill)
- ssh (slingshot)
- tacc (transforming acidic coiled-coil protein)
- Tbcd (Tubulin-binding cofactor D)
- twf (twinfilin)
- Vhl (von Hippel-Lindau)
